Organism: Bos taurus
Source: Gene Ontology annotations
Aspect: molecular function
Evidence codes: IEA electronic annotation; ISS sequence or structural similarity

Genes annotated directly (3):
- ACKR5: enables, IEA
- CXCR3: enables, ISS
- CXCR6: enables, IEA

Further genes annotated to more specific terms (2):
CXCR1, CXCR2

GO term: C-X-C chemokine binding
Binding to a C-X-C chemokine; C-X-C chemokines have a single amino acid between the first two cysteines of the characteristic four cysteine motif.
Identifier: GO:0019958
Parent terms: is a chemokine binding
Child terms with annotated genes: interleukin-8 binding (2)
